# aromatic L-amino acid decarboxylase deficiency

Organism: Homo sapiens
Source: Alliance of Genome Resources disease annotations
Evidence codes: IAGP association of genotype and phenotype; IEA electronic annotation

An inherited metabolic disorder that is characterized by reduced production of serotonin and dopamine resulting in hypotonia, hypokinesia, ptosis oculogyric crises, and signs of autonomic dysfunction, and has material basis in autosomal recessive inheritance of homozygous or compound heterozygous mutation in the dopa decarboxylase gene (DDC) on chromosome 7p12.

Associated genes (1):
- DDC (dopa decarboxylase): implicated, IAGP | implicated via orthology, IEA based on Ddc (Mmu)

Identifier: DOID:0090123
Synonyms: AADCD; AADC deficiency; aromatic amino acid decarboxylase deficiency; DDC deficiency; deficiency of aromatic-L-amino-acid decarboxylase; DOPA decarboxylase deficiency
Parent terms: is a amino acid metabolic disorder
